Organism: Mus musculus
Source: Alliance of Genome Resources disease annotations
Evidence codes: IEA electronic annotation

Associated genes (1):
- Cacna2d2 (calcium channel, voltage-dependent, alpha 2/delta subunit 2): implicated via orthology, IEA based on CACNA2D2 (Hsa)

Disease: cerebellar atrophy with seizures and variable developmental delay
An autosomal recessive intellectual developmental disorder characterized by cerebellar ataxia associated with atrophy of the cerebellar vermis on brain imaging, seizures, and variable developmental delay that has material basis in homozygous or compound heterozygous mutation in the CACNA2D2 gene on chromosome 3p21.
Identifier: DOID:0070741
Synonyms: CACNA2D2-related disorder; CASVDD
Parent terms: is a autosomal recessive intellectual developmental disorder; is a epilepsy; is a Developmental Disabilities; is a primary cerebellar degeneration
